Transcription factor: KLF8 (KLF transcription factor 8)
Species: Homo sapiens
Database: DoRothEA, low-confidence levels D and E
Confidence scale: A (highest, curated) to E (lowest, predicted from motifs or co-expression)

Confidence E, negative mode of regulation (3):
CDH2 VIM FN1

Confidence E, positive mode of regulation (747):
HIF3A, TMOD2, ZDHHC11, SOX13, TMEM63A, C5, ISOC2, RUSC1, MST1R, VPS41, IDO2, PRDM10, CDH1, TOP6BL, IRGC, WNT4, S1PR5, MAMSTR, FRRS1, TTLL3, NADK, GREB1L, KLHL3, AHNAK, FAM228B,
WNT7A, TREML4, HAMP, ATM, TULP3, CACNA2D4, NMRK1, CWC25, MBOAT1, TBL1X, ZNF581, CD5, NAALADL1, TCEA2, USPL1, CD248, ADAMTS10, TCF3, SRPRA, INF2, NLRP1, PLXDC1, PAQR4, CPT1C, GATAD1,
FAM90A1, SFXN3, TRIM7, LPXN, GRHL3, STX1B, PPT2, ANXA4, ZFP91, GRHPR, SLC2A4, KCNC4, SUN1, SPATA6, VWCE, REM2, CHD3, PRICKLE4, FGR, NPY1R, NPY4R, ADAM33, DAZAP2, PLAT, TCHP,
NR1D2, IGIP, ENTPD5, STAT6, TLR5, SLC22A3, NSD2, HSPB7, APAF1, LAMB2, GABARAPL1, GSTT2, CENPP, TTI1, PDE6B, PFKP, OGT, FGF6, RRP8, RUVBL2, ARHGEF7, FAM20C, STXBP5, SULT1C4, ABCC6,
SPICE1, NCKAP5L, ZNF254, IGF2BP3, RAB20, ARHGEF10, CCNL2, NAA16, CBFA2T2, CEP128, DDT, PPP1R1B, GCDH, POMGNT2, CGREF1, CDCA5, ASPA, CYP4Z1, PSMB1, FGF17, GFAP, NYAP1, SNX21, TPCN1, NIPAL2,
VPS36, GABBR1, WDR27, PRRT1, NUP42, ISYNA1, RHOH, SYNE1, NFASC, TTC14, CLSTN3, EPHA4, ZNF431, HEATR5B, MAPKBP1, MYL9, ZFY, MRTO4, EFHC1, SRGAP2, PGM2, TNRC18, SIGLEC15, TMEM74B, ARHGEF18,
PHC2, FOXP4, WNT5A, NAB1, CIB3, STAT5A, PNISR, NPAS4, GPR63, HP1BP3, TIAM1, SACK1F, FADS1, SDHB, GLCCI1, SH2D4A, PACSIN1, ZFP90, ATXN7, RGS11, NTN5, FIMP1, CDK4, VSTM4, ASCC2,
MLLT10, DTX3, EPN2, NR1D1, PGBD4, BCORL1, POLR2F, GSTM5, KCNT1, MCC, PLS3, KIF5A, VILL, MAPRE2, FAM221B, AMMECR1, OPA3, RFC1, ARHGAP23, C12orf71, TMEM200B, PLCZ1, SPPL2B, SPATA22, TINAGL1,
MYCBP2, MYCNOS, NEMP1, EPB41L4A, AHCYL2, KLK3, JMJD7-PLA2G4B, CEP152, TTC39A, SLC47A2, HERPUD1, BASP1, FDFT1, LGALS1, SAMD14, MICALL2, LSP1, PLCG1, HSD3B7, SEMA6C, CXCL17, CCM2L, HDAC6, GATA1, DDX17,
PGM5, EIF6, MSRA, SNHG28, GABPB2, DENND11, SOX5, CPLANE1, LIMCH1, GRIP2, ELL3, RCOR2, KCNAB3, CALHM2, FGFR1OP2, PTCHD4, TRAF5, TTYH1, CDH24, CCDC169, MEIS1, ELAVL4, ZFTA, ZNF891, WNT2B,
LPCAT4, C16orf54, WFDC5, R3HDM2, SYVN1, CCL25, MMD2, LYSMD4, ATG16L2, NUP210, VWA7, SPACA5, ANKRD27, KATNBL1, PFKL, PTGER1, GLYCTK, JUP, MPIG6B, SYT8, LRRK2, ALK, SUPT16H, ADGRG6, ATP8A1,
RECQL5, PLEKHH2, ZNF345, CHRM1, HELZ2, PRPSAP1, MMP9, PROCR, TRO, COXFA4L2, CAPRIN1, TMEM179B, RELCH, AGK, PDZD4, AGO4, CEP250, ZNF280D, SAMD11, SLC4A8, PPP1R21, ARHGAP17, FMNL3, DMTF1, RASAL2,
ZNF331, FER, PLD1, ATP6V0E1, FBLIM1, INS-IGF2, SHE, STPG1, TCF4, TNFRSF14, UNC13B, STX7, PHC1, CIITA, CELSR3, HMGA2, CCDC7, MAP3K4, RPL37, WDR83, EZH1, PNMT, EFS, MARVELD1, FCN3,
HIP1, MMS19, GUCY1B1, RAPGEF3, MT1E, SSTR5, PCNX3, URAD, C6orf62, PKN2, SNRNP70, PYGM, CARD8, NAALAD2, ARHGEF25, GPLD1, NPEPPS, PHACTR3, FSD1, TCF7L2, TENM1, RXYLT1, ZC2HC1A, MEOX2, SEZ6L2,
ABCA6, SLC5A1, POFUT3, DNAJC3, LDB2, KDM6B, DDR1, PIGV, WDR90, SLC35E2B, MAP3K12, ALG5, P2RX5, ITGB2, IGFALS, ATP5F1D, PLEKHG5, EXOC6B, HMG20B, ECHDC2, POGZ, KLK4, SIGIRR, TMEM196, FIZ1,
REXO1, PAX7, ANKRD30A, SHANK3, SLC17A7, HSPA9, POLI, TTLL7, CELF5, DIP2A, KIAA1614, ABCA10, SH3GLB2, PPP1R3E, HACE1, MKNK2, MINK1, RAB5C, RSRP1, CNR1, ABCA7, SLC25A1, CRMP1, NOVA1, RPH3AL,
NDRG4, TBX4, EMC7, BRD10, ABTB1, CEP126, N4BP2L2, SAXO1, TSKS, MTMR11, DDB2, NBPF11, PSAPL1, CDK19, TRAF1, CALCOCO1, MED15, AOC3, SERPINF2, EBF1, FCGRT, TET2, TIA1, PSPN, TUT4,
PPFIBP2, HSD17B8, PEX10, RAB11FIP3, SS18, PRMT2, ZDHHC21, FLRT2, B3GNT8, ZMYM3, ZNF709, TBC1D22A, PCDH17, PRKAR1B, KAT2B, ALYREF, SRGAP2B, KCNQ1, LRRC37B, HMGB1, DGKE, APLF, ZNF519, KCTD15, CEP57L1,
DOCK5, ANKRD65, LRP11, SSH3, LGI4, MOB3C, RCCD1, ADCY4, SH3PXD2A, SHMT2, NHS, AKR1E2, ARHGEF4, MMP14, CD22, CACHD1, SYNGAP1, SLC6A11, ABCA8, TPRG1, PHF21B, CNTNAP3B, SMAD4, CNNM3, TMPO,
SSUH2, STK38, CCDC74A, POGLUT3, MBTD1, AXIN1, ERCC6, ZNF471, SMARCA4, SANBR, SENP3, PLCG2, SSPOP, BTBD8, PDHA1, LPAR6, NBPF15, MB, TPST2, MT1H, SSBP2, PRMT8, PIR, NKD1, MARCHF8,
RASD2, XAF1, RASGRP2, GSTA4, BDNF, TBX18, INTS3, PYY, EBF3, PFKFB1, SLC2A9, SLC22A13, MICAL1, FAM111A, TMEM8B, ARID3C, SMIM17, PLA2R1, SMARCC2, ITPR3, MYRIP, PIM2, ARMC2, MUC6, CHST1,
CTTNBP2, ZNF319, CD27, HOXB9, UQCC4, PADI1, MFSD12, MYCN, CDC20, EIF4ENIF1, GRTP1, RUFY3, PDZD9, MAP2, ILF2, SUDS3, SLC39A14, SEPTIN4, GLS, PIK3C2B, NCOA2, RIMKLB, CPEB2, RNF144B, SLC5A5,
MEF2C, CCND3, ATXN3, SOX6, HECTD4, HCN3, SMIM13, BRME1, DYNC2H1, AURKAIP1, ZNF44, ARL10, ENTPD1, GSTA1, ATF7, NFX1, PIGT, VPS13A, MDFIC, RBM41, EPSTI1, PTPN21, SCNN1D, KATNAL1, VEGFA,
ATP7A, LYST, KLF12, PAPLN, NYNRIN, SLC12A6, MAGED1, ZZEF1, ZC4H2, FAM219B, MAP2K2, STARD9, RASSF9, PDZD2, KIAA1328, GPBP1L1, FAR1, NRXN1, INHBE, PTH2, SNRPB, GPR161, PCMTD2, ELMO2, UBL5,
ZNF532, KISS1R, KRI1, LDAF1, GKAP1, PFN4, CABLES2, RHBDD2, SLC16A2, PTPRH, FAAH, ALS2CL, KIFC2, ANKRD6, P2RY1, MYO18A, EIF4G2, CEACAM5, PVRIG, IGF2, CBY2, TTBK2, CASTOR3P, JAG1, PTPN13,
ZNF248, MXRA5, USP35, PPP1R14B, ZNF728, EPHX2, UPF1, AP1G2, LAMA3, HSD17B14, VASH1, SDC3, CYP4F22, BICD2, CYP4F12, CD99, KRTAP5-3, CPAP, FOXP3, HNRNPF, SLFN13, RARG, USP47, GOLT1B, LPIN3,
SLC5A11, PANK1, ZNF771, BEST4, SLC22A17, ZNF117, KAAG1, OPN5, CABP1, NELFA, CEP164, SCAI, MTUS1, CROCC, DNAAF9, SRPK1, TMEM86B, HMGA1, FBXL2, LKAAEAR1, ZNF382, ODAD1, KIF6, FBXO11, IKZF2,
OGG1, TBC1D2B, TBCK, GAS2, CMTM8, MCU, CLCNKA, ZNF781, ZNF445, MEIS3, MBD3, RHOT2, SLC13A3, MKNK1, CUBN, FBRS, ULK2, ERH, CHERP, USP31, MTA3, CIMIP2C, SMTN, TMEM65, MAP3K11,
MATN4, CLIP3, HBZ, SORCS2, ILK, GALNT15, ADCY6, ARHGEF6, GSTA2, HOXB3, SLC13A4, ITPR1, RAI1, ARF1, SYNE2, SYT5, UBA1, IFITM5, SP1, CHRNE, GSG1L, UBR4, PAXBP1, KHNYN, SNPH,
LLGL2, TMEM278, OPRL1, HSPA12B, NRP1, PLAGL1, C18orf54, CRISP2, ATP10D, PEAR1, LRRC59, AJUBA, PEBP4, RFPL3, KCNB1, STX17, TDRD7, CCDC169-SOHLH2, ZNF462, ZNF555, GOLGA8S, ZKSCAN4
